Organism: Homo sapiens
Source: miEAA, miRTarBase mature

microRNAs (2):
hsa-miR-653-5p, hsa-miR-591

microRNA set: AASS
